Organism: Drosophila melanogaster
Source: Alliance of Genome Resources disease annotations
Evidence codes: IEA electronic annotation

Associated genes (1):
- geminin (geminin): implicated via orthology, IEA based on GMNN (Hsa)

Disease: Meier-Gorlin syndrome 6
A Meier-Gorlin syndrome that has material basis in heterozygous mutation in the GMNN gene on chromosome 6p22.
Identifier: DOID:0080517
Synonyms: GMNN-related condition; MGORS6
Parent terms: is a autosomal dominant disease; is a Meier-Gorlin syndrome
